Organism: Rattus norvegicus
Source: Gene Ontology annotations
Aspect: biological process
Evidence codes: IMP mutant phenotype

Genes annotated directly (1):
- Epor (erythropoietin receptor): involved in, IMP PMID:23636173

GO term: positive regulation of response to reactive oxygen species
Any process that activates or increases the frequency, rate or extent of response to reactive oxygen species.
Identifier: GO:1901033
Synonyms: activation of response to active oxygen species; activation of response to AOS; activation of response to reactive oxidative species; activation of response to reactive oxygen intermediate; activation of response to ROI; activation of response to ROS
Parent terms: is a regulation of response to reactive oxygen species; is a positive regulation of response to oxidative stress
Regulates: positively regulates response to reactive oxygen species
